MAPK10 (mitogen-activated protein kinase 10)
Homo sapiens, KEA3, Cheng.PPI library

Content: binding partners compiled by Cheng and colleagues

Interacting proteins (26):
ARRB1 ARRB2 BCL2L11 CDK5 CEP290 CREBBP DUSP1 DUSP10 DUSP16 GTF3C1 HAX1 HDAC1 HDAC9 HNRNPK KIF26A MAP2K4 MAPK8IP2 MAPK8IP3 MAPKBP1 PLIN2 RAB3GAP2 SH3BP5 STMN2 TNIP1 TP53
UNC119
